Gene list: Gonadoblastoma
Species: Homo sapiens
Database: Harmonizome dataset DISEASES Text-mining Gene-Disease Association Evidence Scores 2025
Description: A cell type benign neoplasm that is composed_of a mixture of gonadal elements. (Human Disease Ontology, DOID_3301)
Set type: disease
Association: gene-disease associations from automated text-mining of biomedical literature
Measurement: association by text-mining

Genes (185):
TSPY1 SRY WT1 FOXL2 TSPYL2 ZFY DMRT1 AMH SOX9 NR5A1 DAZ1 DDX3Y NR0B1 BPY2 VCY POU5F1 VCY1B ALPP AFP USP9Y SALL4 BPY2B BPY2C COQ6 RBMY1A1
KIT CDY2A SHOX DHH TSPY2 HSFY1 WNT4 UTY COQ8B PDSS2 MAP3K1 COQ2 KITLG PLCE1 INF2 GPC3 NPHS2 WDR73 TSPYL1 NPHS1 CDY1 AR ZFPM2 SRD5A2 TFAP2C
LMX1B CDY2B RSPO1 TMSB4Y CALB2 DAZ2 HSD17B3 ZNF358 NUP107 RPS4Y1 AMELX ACTN4 SMARCAL1 KDM5D NANOG RBMY1F SOX3 INSL3 CYP17A1 AMELY AMHR2 C2orf80 RPS4Y2 CD99 DAZL
DAZ4 DAZ3 SOX17 MAMLD1 DIAPH2 PRL CBX2 GATA4 LHCGR DMRTC2 CD99L2 TRPC6 GNRH1 NUP93 VCX3A TSPY4 EEF1A1 CT45A7 TGIF2LY PAX6 LHX9 ANOS1 DMRT2 ARHGAP24 COL4A3
STRA8 NBN TCF4 CD2AP DYNC1I2 RBMY1J DHRS11 MAGEA4 MYO1E CTNNB1 APOL1 TSPY8 LIN28A DICER1 POMC SOX8 SPRY3 NANOS2 BMP15 SUPT3H CDKN1C HSD3B2 OR11H12 NOBOX CDK1
TESMIN EIF1AY RXFP2 TBL1Y CYP19A1 STAR STAG3 POTEG SOX2 CDY1B CYP11A1 NPIPA3 TP53 ADGRD1 ZPR1 PRIM1 SYNPO MYH9 ATF7IP KANK2 PAX2 ZFX SYCP3 RAD21L1 SPRY4
POTEM PRRG4 HSD17B1 TSPYL4 POU5F1B TP53RK ANLN CYP21A2 TBC1D3C NUP205 LDAH OR11H1 FGF9 CDC25B ARHGDIA ITGB4 IGF2 EMP2 RBMY1D OSGEP PTPRO SOX10 OR4Q3 SPC24 LAGE3
CT47A4 FSHR NR1I2 SMARCA4 TSLIG3C BAK1 TNFRSF8 CUBN SNRPN RBMY1B
